PMC7674452-41598 2020 76891 MOESM1 ESM.xlsx-Enrichment Down-Reg genes-Unnamed 30
Homo sapiens, Enrichr library Rummagene signatures

Study: PMC7674452
Set type: gene sets mined from supplementary tables of open-access papers
Resource: https://rummagene.com/

Labelled down (13):
PPP2CA, MTMR4, SEH1L, SLC7A8, UBE2B, NDUFS1, TERF2IP, CDK5R1, PIK3R3, GNB1, SCG5, PI4KA, TBCE
